Transcription factor: ZNF233 (zinc finger protein 233)
Species: Homo sapiens
Database: ChEA3 tissue library, brain
Content: genes co-expressed with the factor in samples of this tissue

Co-expressed genes (300):
HTN1, CTC-250P20.1, IL31, ARHGAP15, RP11-136I13.2, TMEM212, C4BPB, CFAP69, KYNU, AL023806.1, TIGD1, POTEC, LDHAL6CP, XAF1, ZNF471, GADL1, CCDC125, KCNE4, AKR1B15, SHISA9, WDPCP, IGKV2D-38, GS1-383H3.6, HSPA8P13, RP11-386I23.1,
ABO, FRK, KLRD1, ZC3H11D, TCAF2, FAM241A, FBXO15, RP11-749H20.3, CTD-2014N11.2, RP11-536C10.3, AC008072.1, CSPG4P12, FAM228B, PARP15, FCRL5, TMEM182, RP1-76C18.1, AC006483.5, HTRA4, CCDC30, CLN5, RP11-153M7.3, ACOT11, ADAM32, MYLK3,
AP002962.1, DELEC1, SPATA6L, RPAP2, TRAPPC3L, CYSLTR1, GALR1, LCLAT1, SCART1, SULT1B1, ASTN2, RDH16, FGFR1OP2P1, TOGARAM2, ERVW-1, ATP10B, PATE4, FSIP2, MIPOL1, RASEF, CFLAR, SLFN12L, ZSCAN30, SPTLC3, ASB3,
NHERF4, NXNL2, NOPCHAP1, RP11-307A17.2, CTD-2554C21.2, TPH2, FMO5, ABCA6, CCDC122, ALPK1, WHAMMP3, ABCC9, ACSM2A, TMEM45A, SKINT1L, GBP4, ODF2L, OPRM1, INTU, APOL4, IGFL4, NIBAN3, EPPIN, B4GALNT2, RP11-455G16.1,
ANKRD10, ABCA9, RP11-484L7.2, ANKRD36BP2, REXO1L1P, ZNF638, HERC4, MCTP2, BLOC1S6, AL365202.1, RP11-568K15.1, WHAMMP2, SZT2, NEDD4, RGPD5, KPNA5, CFAP221, CCDC144A, ALG11, HTN3, POU5F2, ANKLE1, REL, SLC22A25, CYP3A5,
PRKAG3, LINC02898, TBC1D8, PUS7L, SFT2D2, ADAMTSL3, ATP9B, CYB5R4, MYORG, HERC2P9, NOS1, CAPS2, OPHN1, TBC1D8B, CFAP54, SULT1C5P, SNTG1, CPN2, MORC4, SHC4, GCSAML, ZNF519, AC009237.10, EFCAB6, MPV17L,
CHD9, DYNAP, NBPF10, RP11-124L9.2, LCE6A, RP11-536C10.20, PKD1L2, ZNF562, OR4A7P, OR8H2, YRDCP3, RP11-526A4.1, ANKRD36C, KLF8, CTD-2192J16.17, HSD17B2, SRSF6, ESR2, GSTO2, IQCF3, RP11-551G24.3, SLC14A2, DGKA, FAM171B, ANKRD36,
ZNF670-ZNF695, C8orf34, ADH4, KIAA1328, FAM234B, FNIP1, HELB, ARID1B, ANKRD20A19P, TMC2, TEX44, NPAP1, ADIPOR1P2, PDE6A, RP11-9J18.1, PPP1R12A, MYOM3, LHFPL5, UGT1A1, OLA1P3, IKZF3, CYCSP11, ADGRE2, TEX35, WFDC11,
CCDC169, GLB1L3, TFPI, PRDM7, NPIPA7, SERPINA10, TCF4, AC092580.1, KCNV1, ZNF292, KRT8P9, TECRL, RP11-453N18.1, TP53BP1, CYB5R5, WTIP, POU2AF1, HLA-DQA1, EYS, KIR3DX1, MCOLN3, VNN3P, PCMTD1, DNAH6, CERKL,
PCDHA4, RP13-492C18.2, RP11-1023L17.1, SLC30A2, BCO2, EIF4E, NUDT16L2P, JMJD1C, ADGRF1, PIK3CA, PTEN, DNM1P51, UGGT2, ZNF586, TPTEP1, REDIC1, SOD2, SUMF1, CCDC148, RPS23P5, RP5-1000K24.2, TRPM7, AGBL4, DMD, CPLANE1,
BAZ2B, SNX13, ASB4, SPDYE5, AOPEP, GSG1, TTC34, TBC1D32, AC024560.3, CCDC144BP, HBP1, ORC4, KIAA2012, UBE2W, VPS13B, RP11-10O17.1, GLYATL1, CLEC4E, ATXN3, PGGT1B, TRA2A, GGT6, KCNK6, FLRT2, WFDC1,
SYT15, POGZ, ATOSA, DNAJC10, PRR13P2, ASPA, PTBP2, PPP1CB, CYP46A1, DPYSL2, REXO1L3P, HACE1, UGT2A1, CA5B, SNRPGP10, EFCAB3, ZNF37A, MMS22L, ZNF774, CCDC88A, DNAH7, ABHD12B, PABPC1P11, ACSM2B, ACTR3C
